skeletal overgrowth-craniofacial dysmorphism-hyperelastic skin-white matter lesions syndrome
Homo sapiens, GenCC gene-disease validity submissions

Identifier: MONDO:0014704

Genes (1):
- PDGFRB (platelet derived growth factor receptor beta): moderate (autosomal dominant, Ambry Genetics); strong (autosomal dominant, Labcorp Genetics (formerly Invitae)) PMID:25454926 PMID:26455322; definitive (autosomal dominant, G2P) PMID:25454926 PMID:28639748; strong (autosomal dominant, PanelApp Australia) PMID:25454926 PMID:29226947; 1 more
